Organism: Homo sapiens
Source: ChEA3 tissue library, all tissues
Content: genes co-expressed with the factor in samples of this tissue

Co-expressed genes (300):
NLRP14, RPL35AP26, OR1F12P, RBMXL2, DUSP12P1, FAM13A, MIER3, AC007386.3, RPL31P59, PDE7B, SERTM1, RP3-388M5.8, MARK2P9, GPR75, MBOAT4, KCTD9P4, MAPK1IP1L, C12orf42, PTGER4P2, RBM12B, TASOR2, RP1-144F13.4, FKTN, RP11-598O12.1, TKTL2,
TENT4A, RP11-109N23.5, KDM1B, ANKHD1-EIF4EBP3, TRAPPC10, RP11-357G3.2, AKAIN1, OSTCP4, KRT18P37, MTND5P1, SENP1, RALGPS2, DNMT1, ZNF266, USP2, CMTM4, IPO8, MTND6P21, ATOSA, CTD-2165H16.3, CNOT1, ICE1, PIK3CA, BRD2, SNX19,
BOD1, MED13, NPC1L1, ILRUN, ACVR1, HAPSTR1, CCNB3, RP11-82O19.2, SMURF1, ANKRD52, GAPVD1, RAD23B, SPEN, ZDBF2, DNAJC13, MS4A1, AKAP11, TCF20, MED13L, PPTC7, ATXN1L, NAA30, SNX24, ZNF597, RPL36AP33,
CCDC6, TRAK1, TUBB7P, TMEM14DP, MAP2K1, HUWE1, ACCSL, SLK, TAF5L, TUBB8P7, TPM3P9, KPNA7, ZDHHC4P1, ZNF217, NLRP4, NLRP9, RAD21, ELK4, POM121, OSBP, ACTL8, CREBBP, TMEM39A, TUBBP5, PABPN1L,
UNC119B, SH2D4A, N4BP1, UBE2Z, EPB41L5, ZFP91, AFF4, PITPNA, ZNF746, ZBTB21, DENND5B, PIKFYVE, NLRP13, CLNS1AP1, AC097374.2, H1-8, ELAPOR1, KDM5A, GNS, ANKRD20A10P, PHC2, FCRL1, CDY4P, ASXL1, EPG5,
MEX3C, SUPT6H, NLRP11, OPA1, C2CD5, PROSER1, TUBB8, GEMIN5, ZDHHC5, PDPK1, ZAR1L, ZNF840P, GDF9, EBLN1, PRPF8, FAM120A, TRIM77, TRIP12, TRIM44, TBC1D9, OR13A1, KMT5B, MAFG, WEE2, PLCL2,
ALCAM, HSF2BP, CLOCK, MTF1, CFAP107, REC114, UBE3C, KDM5C, HIVEP2, FBRS, BAZ2A, MICAL2, HERC6, VN1R85P, LRRC59, TECTA, CDC42BPB, MKRN6P, FBXL14, SP1, ZNF222, ITPR3, LIMA1, EZHIP, OOEP,
SNRPCP16, GPR107, ETF1, EIF4G1, TMEM131, CCDC177, MYOF, AC015977.5, EEF1DP4, NUP153, MSRA, ZMYM2, ABCC8, MTMR1, GNB1, BACE1, GCN1, NSD2, KCTD5, GNRHR, PARGP1, RP11-343C2.10, ZDHHC7, TUBB8P4, MAPKAP1,
AKT1, KCNJ11, IGLC5, SFPQ, FTOP1, APAF1, TUBB8B, PPRC1, RAB35, ZNF777, KIAA1958, CCDC93, BLTP2, GNA13, SPTY2D1, ACVR1B, CREB3L2, MTND4P25, RP11-325L12.3, INO80, PALS1, RCOR1, ABCG1, CLTC, CFAP58,
USP24, QRICH1, GRM1, SOS2, BCL2L10, PDPK2P, ANXA7, YY1AP1, HGSNAT, C11orf40, CTD-3074O7.11, IQGAP1, AC006028.11, WDR26, UHRF1, GBF1, CANX, ADAR, SYNGR4, SRPRA, IGSF11, GPATCH2L, ZCCHC14, UBAP2L, ASAP2,
AHCTF1, ZBTB24, HDLBP, SLC25A46, SGMS2, SCAF8, NOTCH2, ARHGAP35, SLC49A4, RFTN2, PALM2AKAP2, TRIO, TDRD1, STIM2, SMCR8, SRCAP, PKD1L3, FAM90A12, MAPKAPK2, SF1, TIPARP, KIF5B, TADA2B, BIRC6, ARHGAP32,
RNF169, PPP1R10, SAMD5, TUBB8P9, ZNF251, ZNF664, ADIPOR2, PKD2, RIMKLBP2, UBR5, FIGLA, AC005522.6, NAP1L1P2, TSPYL5, CAPN2, PIP5K1A, TUBB8P10, RP11-212F11.1, DDX42, EP300, RP11-478C6.5, MEPCE, RNASE6, SNX29, RIF1

Transcription factor: PRDM4 (PR/SET domain 4)
